PRKCI
Homo sapiens, Enrichr library KEA 2015

Set type: substrates of a kinase
Resource: http://amp.pharm.mssm.edu/Enrichr

Genes (15):
CDK7, ECT2, AICDA, LLGL2, BAD, RIC8A, RPS6KB2, EZR, CTTN, GLI1, MAPT, MARK3, IRAK1, FBXW7, MARK2
